Set: Combined oxidative phosphorylation defect type 29 ORPHA:478029
Species: Homo sapiens
Database: Enrichr library Orphanet Augmented 2021
Set type: genes associated with a disease
Resource: http://www.orphadata.org/

Genes (101):
ANAPC11 APRT ATP5F1D ATP5IF1 ATP5MC2 ATP5MC3 ATP5MF ATP5PF ATP5PO ATP6V1F AURKAIP1 BANF1 C19orf53 CCDC124 CDK2AP2 CHCHD5 CIAO2B CISD3 CLPP COA3 COPS6 COX4I1 COX5B COX6B1 COX8A
CUTA DCTPP1 DCXR DDT DNPH1 DPM3 ECH1 EIF3K HIGD2A KXD1 LAMTOR2 LSM10 MDH2 METTL26 MICOS13 MIEN1 MLST8 MRPL10 MRPL12 MRPL2 MRPL34 MRPL38 MRPL4 MRPL53 MRPL54
MRPL55 MRPS12 MRPS24 MRPS7 NAA10 NDUFA11 NDUFA13 NDUFA2 NDUFA7 NDUFB10 NDUFB11 NDUFB7 NDUFS3 NDUFS8 NHP2 NTMT1 OTUB1 PHPT1 PMVK POLR2E POLR2F POLR2L PSMB2 PSMB6 PSMC5
PSMD8 ROMO1 RPLP1 RPP25L RPS16 RPS19BP1 SCAMP3 SF3B5 SLC25A11 SNRPC SNU13 SSNA1 SSU72 STRA13 TIMM10 TIMM13 TMEM11 TRAPPC2L TUFM TXN2 UQCR10 UQCR11 UQCRC1 URM1 WDR83OS
ZNF593
